GO term: pyridoxal 5'-phosphate biosynthetic process
Species: Dictyostelium discoideum
Database: Gene Ontology annotations
Description: The chemical reactions and pathways resulting in the formation of pyridoxal phosphate, pyridoxal phosphorylated at the hydroxymethyl group of C-5, the active form of vitamin B6.
Identifier: GO:0042823
Synonyms: active vitamin B6 biosynthesis; active vitamin B6 biosynthetic process; pyridoxal phosphate anabolism; pyridoxal phosphate biosynthesis; pyridoxal phosphate formation; pyridoxal phosphate synthesis
Parent terms: is a vitamin B6 biosynthetic process; is a pyridoxal 5'-phosphate metabolic process; is a aldehyde biosynthetic process; is a organophosphate biosynthetic process
Child terms with annotated genes: pyridoxal 5'-phosphate salvage (1)
Aspect: biological process
Evidence codes: IBA biological aspect of ancestor; IEA electronic annotation

Genes annotated directly (3):
- DDB_G0278107 (pyridoxamine-5'-phosphate:oxygen oxidoreductase): involved in, IBA
- DDB_G0288299 (vitamin B6 biosynthesis family protein): involved in, IEA; IBA
- DDB_G0288305 (SNO glutamine amidotransferase family protein): involved in, IEA; IBA

Further genes annotated to more specific terms (1):
- pykA (pyridoxal kinase)
